# Craniosynostosis-microretrognathia-severe intellectual disability syndrome

Organism: Homo sapiens
Source: Orphanet rare diseases and associated genes

A rare genetic multiple congenital anomalies/dysmorphic syndrome characterized by developmental delay, moderate to severe intellectual disability, dysmorphic features including craniosynostosis, micro-/retrognathia, cleft palate, and brachydactyly, and short stature. Seizures, skeletal anomalies (such as arthrogryposis, gracile bones, and pathological fractures), and renal abnormalities have also been described. Cerebral MRI may show periventricular white matter changes and ventriculomegaly.

Associated genes (1):
- PPP3CA (protein phosphatase 3 catalytic subunit alpha): disease-causing germline mutation(s), PMID:29432562 PMID:28942967 PMID:30254215

Identifier: ORPHA:565858
Parent terms: is a Syndromic craniosynostosis; is a Multiple congenital anomalies/dysmorphic syndrome-intellectual disability; is a Monogenic disease with epilepsy; is a Genetic multiple congenital anomalies/dysmorphic syndrome-intellectual disability
